Canertinib dihydrochloride TTD 00002663
Homo sapiens, Enrichr library DSigDB

Set type: genes related to a drug: targets, kinase assay hits, perturbation signatures and literature links
Resource: http://tanlab.ucdenver.edu/DSigDB/DSigDBv1.0/

Genes (16):
- AKT1 (AKT serine/threonine kinase 1)
- AKT2 (AKT serine/threonine kinase 2)
- AKT3 (AKT serine/threonine kinase 3)
- AR (androgen receptor)
- BMX (BMX non-receptor tyrosine kinase)
- EGFR (epidermal growth factor receptor)
- ERBB2 (erb-b2 receptor tyrosine kinase 2)
- ERBB4 (erb-b2 receptor tyrosine kinase 4)
- ESR1 (estrogen receptor 1)
- HSPB1 (heat shock protein family B (small) member 1)
- MTOR (mechanistic target of rapamycin kinase)
- NFE2L2 (NFE2 like bZIP transcription factor 2)
- NR1H4 (nuclear receptor subfamily 1 group H member 4)
- NR3C1 (nuclear receptor subfamily 3 group C member 1)
- TDP1 (tyrosyl-DNA phosphodiesterase 1)
- YES1 (YES proto-oncogene 1, Src family tyrosine kinase)
